protein K63-linked ubiquitination
Macaca mulatta, Gene Ontology annotations

A protein ubiquitination process in which a polymer of ubiquitin, formed by linkages between lysine residues at position 63 of the ubiquitin monomers, is added to a protein. K63-linked ubiquitination does not target the substrate protein for degradation, but is involved in several pathways, notably as a signal to promote error-free DNA postreplication repair.

Identifier: GO:0070534
Synonyms: protein K63-linked polyubiquitination
Parent terms: is a protein polyubiquitination
Aspect: biological process
Evidence codes: IBA biological aspect of ancestor; IEA electronic annotation; ISS sequence or structural similarity

Genes annotated directly (6):
- RNF186 (ring finger protein 186): involved in, IBA; IEA
- TRAF6 (TNF receptor associated factor 6): involved in, IEA; ISS
- TRIM5 (tripartite motif containing 5): involved in, IEA; ISS
- UBE2E2 (ubiquitin conjugating enzyme E2 E2): involved in, IBA; IEA
- UBE2E3 (ubiquitin conjugating enzyme E2 E3): involved in, IBA; IEA
- UBE2N (ubiquitin conjugating enzyme E2 N): involved in, IEA; IBA

Genes annotated directly: involved in, IEA (44):
PELI2, TRAF3IP2, ARRDC4, MARCHF5, ZFP91, ITCH, RNF5, XIAP, TRIM27, CBLB, ARIH2, RNF39, UBE2G1, MUL1, PRPF19, PELI1, WWP2, RNF8, RNF167, KCMF1, TRIM21, RBX1, CBL, SKP2, UBE2B,
TRIM32, RNF126, PRKN, TRIM3, UBE2S, BFAR, UBE2O, HLTF, RNF168, UBE2T, UBR2, TRIM65, RNF135, TRIM22, RNF115, RNF152, TRAF2, TRIM69, TRIM8

Genes annotated directly: involved in, IBA (4):
PELI3 A0A1D5RDZ1 AKTIP UBE2V2
